# INTELLECTUAL DEVELOPMENTAL DISORDER WITH SEVERE SPEECH AND AMBULATION DEFECTS

Organism: Homo sapiens
Source: Rat Genome Database disease ontology annotations
Evidence codes: IAGP association of genotype and phenotype

An autosomal dominant neurodevelopmental disorder with onset of features in infancy or early childhood. Affected individuals have global developmental delay with impaired intellectual development and absent speech.

Genes annotated directly (1):
- ACTL6B (actin like 6B): IAGP from ClinVar; IAGP from OMIM; IAGP from ClinVar PMID:25741868

Identifier: DOID:9006467
Synonyms: IDDSSAD
Parent terms: is a intellectual disability
